# hypotrichosis 2

Organism: Rattus norvegicus
Source: Rat Genome Database disease ontology annotations
Evidence codes: ISO sequence orthology

A hypotrichosis that has material basis in a autosomal dominant mutation of the CDSN gene on chromosome 6p21.33.

Genes annotated directly (1):
- Cdsn (corneodesmosin): ISO from OMIM

Identifier: DOID:0110699
Synonyms: HTSS; HTSS1; hypotrichosis simplex of scalp; hypotrichosis simplex of the scalp 1; hypotrichosis, Spanish type; HYPT2
Parent terms: is a autosomal dominant disease; is a hypotrichosis
